Organism: Gallus gallus
Source: miRDB v6.0
Method: targets predicted by MirTarget, scored from 50 to 100; a score above 80 is most likely real

Predicted targets, score 80 to 90 (23):
GYG1 NRCAM ZNF831 EIF4E3 PPEF1 SCN1A LPIN1 WASHC4 MTX3 UBAP1L IFT81 FBN1 ZFPM2 CLSTN2 SLC17A5 PAG1 ARSB NMT2 CXCL14 CD47 PPP2R3A TBC1D2B NXNL2

Predicted targets, score 90 to 100 (3):
APBB2 LRBA RUNX1T1

Transcript models since retired from RefSeq, score 80 or more (58):
XM_001234176, XM_004934686, XM_004936092, XM_004936093, XM_004936094, XM_004936095, XM_004936096, XM_004936099, XM_004936106, XM_004938087, XM_004939933, XM_004939934, XM_004944689, XM_015272842, XM_015272852, XM_015272868, XM_015272881, XM_015276090, XM_015276092, XM_015276670, XM_015276671, XM_015276672, XM_015277314, XM_015277315, XM_015277316,
XM_015277885, XM_015277889, XM_015277896, XM_015277900, XM_015277908, XM_015277912, XM_015280202, XM_015280228, XM_015280371, XM_015280515, XM_015280580, XM_015280609, XM_015280610, XM_015280683, XM_015280706, XM_015280741, XM_015280850, XM_015282770, XM_015282771, XM_015282776, XM_015282854, XM_015285131, XM_015285456, XM_015285457, XM_015285458,
XM_015285459, XM_015291688, XM_015291689, XM_015291691, XM_015296545, XM_015296546, XM_015296726, XM_421367

microRNA: gga-miR-1574-5p
